Organism: Mus musculus
Source: miEAA, TransmiR Transcription factors precursor

microRNAs (215):
mmu-mir-1950, mmu-mir-12192, mmu-mir-7683, mmu-mir-5122, mmu-mir-707, mmu-mir-16-1, mmu-mir-652, mmu-mir-30c-1, mmu-mir-7036b, mmu-mir-3109, mmu-mir-3060, mmu-mir-8112, mmu-mir-721, mmu-mir-6965, mmu-mir-423, mmu-mir-1893, mmu-mir-6989, mmu-mir-6347, mmu-mir-7651, mmu-mir-6537, mmu-mir-6955, mmu-mir-6987, mmu-mir-664, mmu-mir-132, mmu-mir-3112,
mmu-mir-7227, mmu-mir-6919, mmu-mir-6769b, mmu-mir-7647, mmu-mir-6910, mmu-mir-6977, mmu-mir-7671, mmu-mir-6922, mmu-mir-5623, mmu-mir-6935, mmu-mir-466i, mmu-mir-6976, mmu-mir-33, mmu-mir-6970, mmu-mir-7011, mmu-mir-7a-1, mmu-mir-6999, mmu-mir-6967-1, mmu-mir-6902, mmu-mir-7073, mmu-mir-8107, mmu-mir-6928, mmu-mir-5113, mmu-mir-144, mmu-mir-7042,
mmu-mir-8098, mmu-mir-6951, mmu-mir-7663, mmu-mir-6998, mmu-mir-7116, mmu-mir-7648, mmu-mir-8097, mmu-mir-7013, mmu-mir-12191, mmu-mir-378a, mmu-mir-24-1, mmu-mir-6992, mmu-mir-1966, mmu-mir-7021, mmu-mir-8103, mmu-mir-207, mmu-mir-762, mmu-mir-7669, mmu-mir-7682, mmu-mir-1933, mmu-mir-6901, mmu-mir-7075, mmu-mir-497b, mmu-mir-5104b, mmu-mir-1956,
mmu-mir-339, mmu-mir-1898, mmu-mir-6899, mmu-mir-6948, mmu-mir-7023, mmu-mir-92b, mmu-mir-6927, mmu-mir-8116, mmu-mir-103-1, mmu-mir-107, mmu-mir-6990, mmu-mir-6409, mmu-mir-6967-2, mmu-mir-3061, mmu-mir-6921, mmu-mir-7052, mmu-mir-17, mmu-mir-26b, mmu-mir-6979, mmu-mir-6973a, mmu-mir-7661, mmu-mir-7046, mmu-mir-1945, mmu-mir-3620, mmu-mir-6939,
mmu-mir-6345, mmu-mir-142a, mmu-mir-6907, mmu-mir-7037, mmu-mir-5620, mmu-mir-5100, mmu-mir-6942, mmu-mir-6924, mmu-mir-6900, mmu-mir-1927, mmu-mir-7081, mmu-mir-6946, mmu-mir-5618, mmu-mir-7045, mmu-mir-697, mmu-mir-1930, mmu-mir-7089, mmu-mir-7035, mmu-mir-3064, mmu-mir-212, mmu-mir-6905, mmu-mir-706, mmu-mir-451a, mmu-mir-146b, mmu-mir-1190,
mmu-mir-6913, mmu-mir-6903, mmu-mir-1946b, mmu-mir-3075, mmu-mir-8102, mmu-mir-5125, mmu-mir-7074, mmu-mir-7054, mmu-mir-7063, mmu-mir-7024, mmu-mir-6399, mmu-mir-688, mmu-mir-155, mmu-mir-8111, mmu-mir-6418, mmu-mir-6236, mmu-mir-1968, mmu-mir-7655, mmu-mir-3087, mmu-mir-5129, mmu-mir-30e, mmu-mir-6997, mmu-mir-6988, mmu-mir-6897, mmu-mir-7027,
mmu-mir-7022, mmu-mir-8101, mmu-mir-19a, mmu-mir-3101, mmu-mir-8105, mmu-mir-6930, mmu-mir-32, mmu-mir-8093, mmu-mir-3094, mmu-mir-7237, mmu-mir-3089, mmu-mir-872, mmu-mir-27b, mmu-mir-5135, mmu-mir-7677, mmu-mir-7687, mmu-mir-18a, mmu-mir-7219, mmu-mir-6971, mmu-mir-6932, mmu-mir-7b, mmu-mir-1967, mmu-mir-7012, mmu-mir-5621, mmu-mir-6966,
mmu-mir-6904, mmu-mir-12181, mmu-mir-3569, mmu-mir-1960, mmu-mir-676, mmu-mir-6952, mmu-mir-12202, mmu-mir-8092, mmu-mir-1306, mmu-mir-466q, mmu-mir-101c, mmu-mir-3618, mmu-mir-677, mmu-mir-7002, mmu-mir-326, mmu-mir-5134, mmu-mir-23b, mmu-mir-3473e, mmu-mir-15a, mmu-mir-6958, mmu-mir-7017, mmu-mir-19b-1, mmu-mir-7028, mmu-mir-7658, mmu-mir-6898,
mmu-mir-1934, mmu-mir-92a-1, mmu-mir-8090, mmu-mir-20a, mmu-mir-345, mmu-mir-6993, mmu-mir-6926, mmu-mir-6400, mmu-mir-5617, mmu-mir-7115, mmu-mir-7090, mmu-mir-6541, mmu-mir-7082, mmu-mir-1931, mmu-mir-5114

microRNA set: Maz
